microRNA set: TBX15
Species: Homo sapiens
Database: miEAA, miRTarBase mature

microRNAs (9):
hsa-miR-2355-5p, hsa-miR-335-5p, hsa-miR-3622a-5p, hsa-miR-4286, hsa-miR-4301, hsa-miR-4320, hsa-miR-4423-3p, hsa-miR-5004-3p, hsa-miR-5582-5p
